microRNA set: MYBL1
Species: Homo sapiens
Database: miEAA, NPInter mature

microRNAs (108):
- hsa-miR-100-3p
- hsa-miR-103a-2-5p
- hsa-miR-107
- hsa-miR-10a-3p
- hsa-miR-1184
- hsa-miR-1226-3p
- hsa-miR-1251-5p
- hsa-miR-126-3p
- hsa-miR-128-3p
- hsa-miR-1301-3p
- hsa-miR-1305
- hsa-miR-130a-3p
- hsa-miR-130b-3p
- hsa-miR-1323
- hsa-miR-142-3p
- hsa-miR-143-3p
- hsa-miR-144-3p
- hsa-miR-146a-3p
- hsa-miR-146b-3p
- hsa-miR-148a-3p
- hsa-miR-148b-3p
- hsa-miR-150-3p
- hsa-miR-152-3p
- hsa-miR-154-3p
- hsa-miR-155-3p
- hsa-miR-15a-3p
- hsa-miR-15b-3p
- hsa-miR-16-1-3p
- hsa-miR-16-2-3p
- hsa-miR-181a-3p
- hsa-miR-181b-5p
- hsa-miR-181c-3p
- hsa-miR-181d-5p
- hsa-miR-183-3p
- hsa-miR-186-3p
- hsa-miR-18a-3p
- hsa-miR-195-3p
- hsa-miR-196a-3p
- hsa-miR-196b-3p
- hsa-miR-1976
- hsa-miR-19a-3p
- hsa-miR-216a-3p
- hsa-miR-221-3p
- hsa-miR-222-3p
- hsa-miR-301a-3p
- hsa-miR-301b-3p
- hsa-miR-302b-3p
- hsa-miR-302d-3p
- hsa-miR-3065-3p
- hsa-miR-3132
- hsa-miR-3133
- hsa-miR-3145-3p
- hsa-miR-3163
- hsa-miR-32-3p
- hsa-miR-323a-3p
- hsa-miR-331-3p
- hsa-miR-335-3p
- hsa-miR-338-3p
- hsa-miR-340-3p
- hsa-miR-3666
- hsa-miR-3681-3p
- hsa-miR-377-3p
- hsa-miR-424-3p
- hsa-miR-4262
- hsa-miR-4268
- hsa-miR-4272
- hsa-miR-4295
- hsa-miR-4310
- hsa-miR-452-3p
- hsa-miR-454-3p
- hsa-miR-485-3p
- hsa-miR-487a-3p
- hsa-miR-493-3p
- hsa-miR-497-3p
- hsa-miR-503-5p
- hsa-miR-517-5p
- hsa-miR-520d-3p
- hsa-miR-524-3p
- hsa-miR-542-3p
- hsa-miR-544a
- hsa-miR-548a-3p
- hsa-miR-548c-3p
- hsa-miR-548d-3p
- hsa-miR-548e-3p
- hsa-miR-548f-3p
- hsa-miR-548n
- hsa-miR-548o-3p
- hsa-miR-548x-3p
- hsa-miR-570-3p
- hsa-miR-576-3p
- hsa-miR-577
- hsa-miR-579-3p
- hsa-miR-580-3p
- hsa-miR-589-3p
- hsa-miR-606
- hsa-miR-617
- hsa-miR-618
- hsa-miR-630
- hsa-miR-634
- hsa-miR-646
- hsa-miR-655-3p
- hsa-miR-656-3p
- hsa-miR-6838-5p
- hsa-miR-889-3p
- hsa-miR-890
- hsa-miR-9-3p
- hsa-miR-942-5p
- hsa-miR-944
